Organism: Canis lupus familiaris
Source: Gene Ontology annotations
Aspect: molecular function
Evidence codes: IBA biological aspect of ancestor; IEA electronic annotation

Genes annotated directly (1):
- SLC35C1 (solute carrier family 35 member C1): enables, IBA; IEA

GO term: GDP-fucose transmembrane transporter activity
Enables the transfer of a GDP-fucose from one side of a membrane to the other. GDP-fucose is a substance composed of fucose in glycosidic linkage with guanosine diphosphate.
Identifier: GO:0005457
Parent terms: is a purine nucleotide-sugar transmembrane transporter activity
